GO term: proteasome core complex
Species: Caenorhabditis elegans
Database: Gene Ontology annotations
Description: A multisubunit barrel shaped endoprotease complex, which is the core of the proteasome complex.
Identifier: GO:0005839
Synonyms: macropain
Parent terms: is a intracellular protein-containing complex; is a catalytic complex; part of proteasome complex
Child terms with annotated genes: proteasome core complex, alpha-subunit complex (7); proteasome core complex, beta-subunit complex (7)
Aspect: cellular component
Evidence codes: IEA electronic annotation

Genes annotated directly: part of, IEA (14):
pas-1, pas-2, pas-3, pas-4, pas-5, pas-6, pas-7, pbs-1, pbs-2, pbs-3, pbs-4, pbs-5, pbs-6, pbs-7
